Gene set: PMC10070455-41598 2023 32568 MOESM3 ESM.xlsx-Genes AA-genes TEAD1
Species: Homo sapiens
Database: Enrichr library Rummagene transcription factors
Study: PMC10070455
Set type: gene sets mined from supplementary tables of open-access papers
Resource: https://rummagene.com/

Genes (212):
ABCA2, ABCC8, ABHD17C, ACTBL2, ADGRF4, ADM2, ADNP, AFF4, ALG12, ANAPC2, AQP1, ARHGEF7, ARNT2, ATP11A, BANK1, BCL2, BRD1, C8orf44-SGK3, CASQ2, CCDC122, CCN3, CCR6, CD2AP, CEMIP, CEP43,
CLINT1, COLEC10, COMMD6, CPAP, CRELD2, CYP2U1, CYSRT1, DAPP1, DDIT4L, DENND6B, DGKH, DHX9, DNAJB14, DOK2, DPM1, DPP7, DSCAML1, EBF1, EMCN, EMP1, ENOX1, ENTPD2, ESYT2, ETNPPL, EXT1,
FAM234B, FNBP1, FUT7, GAPT, GDF9, GFRA2, GHRHR, GPALPP1, GPBP1, GPR18, GPR183, GPR31, GRIN1, GSG1, GTF3A, H2AZ1, HADH, HDAC10, HEBP1, HIF1AN, IDO1, IDO2, IL12B, IL13, IL4,
IL5, INMT, IRF1, KCNJ11, KDSR, KIF3A, KLB, LACC1, LAMTOR3, LDHAL6A, LDHAL6B, LDHC, LEAP2, LIAS, LMO7, LRRC26, LSM11, MAB21L3, MAL2, MAN1B1, MAPK11, MAPK12, MCMDC2, MESD, MINDY4,
MIOX, MLC1, MNX1, MOCS3, MOV10L1, MTIF3, MTTP, NCAPG2, NDOR1, NDUFB8, NHLH2, NKAPL, NPDC1, NPFFR2, NPL, NPTX2, NUCB2, NUFIP1, OR12D1, OR12D2, OR14J1, OR2J1, OR2J2, OR2J3, OSTC,
PANX2, PAPSS1, PARD6B, PAX2, PDE4D, PGBD1, PGBD2, PIM3, PLK2, PLXNB2, PPP1R42, PPP3CA, PPP6R2, PRM1, PRM2, PRM3, PTGES, PTPRN2, RAD50, RASL11A, RFC1, RMI2, RNF145, RNF17, RNF224,
RPL21, RPL34, RPL9, SAMD12, SAPCD2, SBF1, SC5D, SEC31B, SELENOO, SEPTIN8, SERPINB5, SGK3, SGMS2, SHCBP1L, SHROOM1, SLC22A15, SLC34A3, SNX18, SOCS1, SORL1, SOWAHA, SOX1, SSNA1, TCF24, TEX29,
TM9SF2, TMEM203, TMEM210, TNFRSF11B, TNP2, TOR1A, TOR1B, TPRN, TRABD, TRMT10A, TSG101, TSHB, TSPAN2, TTLL8, TUBB4B, TUBGCP6, UAP1L1, UBAC2, UBE3C, UBLCP1, UCHL3, UGDH, UQCRQ, USH1C, USP12,
USP20, VANGL1, VPS4B, WDR19, XPO7, ZBED4, ZCCHC10, ZKSCAN3, ZKSCAN4, ZMAT4, ZSCAN12, ZSCAN26
